histone H3T3 kinase activity
Canis lupus familiaris, Gene Ontology annotations

Catalysis of the reaction: histone H3-threonine (position 3) + ATP = histone H3-phosphothreonine (position 3) + ADP. This reaction is the addition of a phosphate group to the threonine residue at position 3 of histone H3.

Identifier: GO:0072354
Synonyms: histone H3-T3 kinase activity; histone kinase activity (H3-T3 specific); histone threonine kinase activity (H3-T3 specific); histone-threonine kinase activity (H3-T3 specific)
Parent terms: is a protein serine/threonine kinase activity; is a histone H3 kinase activity
Aspect: molecular function
Evidence codes: IBA biological aspect of ancestor; IEA electronic annotation

Genes annotated directly (1):
- HASPIN (histone H3 associated protein kinase): enables, IBA; IEA
